# positive regulation of phosphorylation of RNA polymerase II C-terminal domain (GO:1901409)

Organism: Caenorhabditis elegans
Source: WormEnrichr library GO Biological Process AutoRIF Predicted zscore
Set type: genes predicted for the term from their co-expression with genes already linked to it

Genes (172):
tbb-1, mbtr-1, set-22, F15A4.10, hda-10, ztf-28, trcs-2, npp-21, sut-1, sut-6, syx-4, F43G6.10, citk-2, icp-1, skp-1, lido-7, pif-1, wdr-5.1, Y57A10A.8, Y105E8A.21, T05F1.4, ddx-35, F44E2.7, F43G6.7, phf-15,
efl-1, ced-2, slr-2, smg-9, kel-20, nekl-1, phf-10, sdc-1, C08F8.3, rfc-2, prp-8, meg-2, mis-12, K07E8.7, dmd-9, hcp-6, Y49F6C.8, eri-5, K09E9.3, T28D9.4, lex-1, cfp-1, rif-1.1, otub-4, nasp-2,
ints-7, npp-10, Y49F6B.9, mcm-7, bud-31, aly-2, cdc-5L, ani-1, Y52B11A.8, snpc-4, C24H11.5, blos-7, srrt-1, ergo-1, C34H4.5, athp-2, R07E4.5, lsy-13, div-1, inx-22, gcy-19, gpd-1, dsb-2, F56F11.4, rnp-5,
popl-4, fzy-1, act-2, eri-1, lin-53, mcm-3, Y69A2AR.1, rsp-5, unc-71, cyk-4, rpa-1, zhp-4, orc-5, C17E7.9, rnr-1, K08H2.3, srw-10, asd-1, T07F8.4, rad-54.B, cup-14, lem-4, citk-1, eelo-1, tba-1,
mat-3, vamp-7, caap-1, set-24, mcd-1, mcm-4, xpo-1, dmsr-3, wbp-11, lin-65, mcm-10, C17E7.4, C50E3.12, hsr-9, dpy-28, pri-2, mlh-1, toe-2, pig-1, dsh-2, B0025.4, isw-1, mdt-8, T27F6.7, dut-1,
C49F5.6, pqe-1, R01E6.7, ZK973.9, B0205.9, F19B10.10, npp-8, lin-52, nfya-2, ddx-17, dxbp-1, hrpf-2, crn-1, cec-7, C02B10.4, pole-1, taf-6.1, frpr-14, rnp-6, ubr-5, F19B10.2, zen-4, pcn-1, orc-3, cdk-1,
ari-1.4, T19H12.2, emr-1, F41G3.6, emb-5, M151.7, rpa-2, spat-1, pssy-2, tdp-1, K03B4.2, dyf-3, lido-12, bub-3, pfs-2, jmjd-2, F10E9.3, lgc-40, T09B9.1, pid-3, rad-23, swsn-2.2
